HRT18
Homo sapiens, Harmonizome dataset CCLE Cell Line Gene Mutation Profiles

Human, rectum-anus, adenocarcinoma cell line. (BRENDA Tissue and Enzyme Source Ontology, BTO_0001947)

Set type: cell line
Association: gene-cell line associations by mutation of gene in cell line
Measurement: gene mutation by hybrid capture sequencing

Genes (559):
AAK1, ABCA3, ABCC3, ABL2, ACACA, ACACB, ACVR1B, ACVR2A, ADAM12, ADAM28, ADAMTS18, ADAMTS19, ADAMTSL3, ADGRG4, AFDN, AFF3, AFF4, AGAP2, AKAP12, AKAP6, AKAP9, ALPK2, ALS2, AMER1, AMHR2,
APAF1, APBB1IP, APC, AR, ARFGEF1, ARHGEF10, ARHGEF12, ARID1A, ASTN1, ATF1, ATP10A, ATP11A, ATP13A5, ATR, ATRX, AURKC, AXIN1, BAP1, BAX, BCKDK, BCL2L11, BCL3, BCL9, BCR, BICRA,
BIRC6, BLNK, BMP2K, BMP4, BMPR2, BMX, BNIP3, BRCA2, BRD3, BRD4, BRDT, BRSK2, BTK, CAD, CAMK1, CAMK4, CAMKV, CARD10, CARD9, CARS1, CASP4, CASP8, CCDC170, CCND2, CCND3,
CCNT1, CDC42, CDC42BPB, CDC73, CDH11, CDH2, CDH3, CDK1, CDK10, CDK11B, CDK20, CDK5, CDK8, CDKL3, CHD1, CHD5, CHD8, CHD9, CHEK1, CHEK2, CHIC2, CIC, CIT, CLK2, CLTC,
CLTCL1, CNTN1, CNTN6, COL3A1, COQ8A, CPAMD8, CREB3L2, CRYBG1, CSF3, CSF3R, CSMD3, CSNK1D, CTBP1, CTBP2, CTLA4, CTNNA2, CUBN, CXCR4, CYFIP1, CYLD, CYP1B1, CYP27B1, CYP3A4, DAXX, DBF4,
DCLK1, DCLK3, DDB2, DDX10, DDX6, DGKB, DICER1, DLC1, DLL4, DNAH8, DOCK3, DPYD, DST, DVL1, DYRK4, ECM1, EDNRA, EGF, EHBP1, EIF2AK4, EIF4B, EIF4E, EIF4G1, EP300, EPHA1,
EPHA10, EPHA4, EPHA5, EPHA6, EPHB6, EPS15, ERBB2, ERBB3, ERBB4, ERCC2, ERCC4, ERCC5, ERCC6, ERN2, ESR2, ETV1, ETV5, EXT1, EXT2, FANCA, FANCD2, FANCI, FANCM, FASN, FBN1,
FBN2, FCGR2B, FER, FGFR1, FGFR2, FGFR3, FGFR4, FIP1L1, FKBP1A, FLCN, FLI1, FLNA, FLNC, FLT4, FMN2, FN1, FNBP1, FOXO3, FSCB, FURIN, FYN, FZD1, GCNT2, GLG1, GLI1,
GLI3, GLYAT, GNAS, GOLGA5, GPC3, GPR87, GRIA3, GRIN2A, GRIN2B, GSK3A, GUCY2C, GUCY2D, HDAC3, HDAC6, HDAC8, HERC2, HIF1A, HIPK2, HMMR, HNF1A, HOXC13, HSP90AB1, HSP90B1, IDH1, IGF1R,
IGFBP5, IL1A, ILK, INPP5D, INSRR, IRS1, ITGA10, ITIH6, ITPR1, ITPR2, JAG1, JARID2, KAT6B, KAT7, KDR, KIT, KLK3, KLK7, KMT2A, KMT2C, KNL1, KRAS, KSR1, KSR2, LAMA1,
LATS1, LATS2, LETM2, LGR5, LHFPL6, LMNA, LMNB2, LRP1, LRP1B, LRP2, LRRK1, LTBR, LTK, LZTR1, MAMDC4, MAML3, MAP2K7, MAP3K1, MAP3K13, MAP3K14, MAP3K21, MAP3K4, MAP3K5, MAP3K7, MAP3K9,
MAP4K1, MAP4K4, MAPK4, MAPK7, MAPK8, MAPKAPK3, MAPKAPK5, MAPKBP1, MARK1, MAST4, MAX, MCM3AP, MCM3AP-AS1, MELK, MINK1, MLKL, MLLT3, MMP2, MN1, MOK, MSH2, MSH3, MSH6, MST1R, MTCL1,
MTMR11, MYD88, MYH10, MYH9, MYLK4, MYO18B, MYO3A, NACA, NBN, NCAM1, NCOA2, NEK1, NEK10, NEK11, NEK2, NEK3, NEK4, NEK5, NEK9, NEXMIF, NF1, NF2, NFATC1, NFKBIA, NIN,
NIPBL, NLK, NLRP10, NLRP3, NOS2, NOTCH2, NOTCH3, NPM1, NPR1, NR4A3, NSD1, NTRK1, NUAK1, NUDT10, NUMA1, NUP153, NUP210, NUP214, NUP98, OBSCN, OLIG2, OMD, OR2L13, OSR1, PAK4,
PALB2, PARP1, PATZ1, PAX3, PAX7, PAXIP1, PCDH15, PCM1, PDE4DIP, PDGFRA, PDK2, PDK4, PDPK1, PDZRN4, PER1, PGR, PHF3, PHKG2, PHOX2B, PI4K2A, PI4KA, PI4KB, PICALM, PIGU, PIK3C2A,
PIK3C2B, PIK3C2G, PIK3C3, PIK3CA, PIK3CB, PIK3R1, PIK3R4, PIM1, PIP5K1B, PKHD1, PKN1, PLCG2, PML, PMS1, POMK, PORCN, POU2AF1, PPARG, PPARGC1A, PPM1E, PPP3CA, PPP3CB, PRDM16, PREX2, PRKAA2,
PRKAR1A, PRKCA, PRKCB, PRKCQ, PRKD2, PRKD3, PRKDC, PRKG1, PRRX1, PSIP1, PTEN, PTK6, PTPRT, PTPRU, PXDN, RABEP1, RAD50, RAD51B, RANBP17, RANBP9, RAPGEF2, RARB, RASA1, RASA3, RASGRF2,
RBL1, RBPJ, RECQL4, RELA, RET, RGL1, RHEB, RHOH, RIF1, RIMS2, RIOK1, RIPK2, RIPK4, RNASEL, ROBO1, ROBO2, ROCK1, ROR1, ROS1, RPGRIP1, RPL22, RPN1, RPS6KA4, RPS6KA5, RPS6KC1,
SACS, SCARA5, SCD5, SCYL1, SCYL3, SEPTIN9, SERPINB1, SGK3, SHC1, SIK2, SIX4, SKP2, SLC45A3, SMAD3, SMAD4, SMARCA4, SMG1, SNX19, SORL1, SOST, SP1, SPEG, SPEN, SRSF3, SS18,
STAC2, STAR, STARD3, STAT3, STAT5A, STIL, STK10, STK3, STK31, STK32C, STK38L, SULF1, SULF2, SUZ12, SYK, TAB1, TAB2, TACC3, TAF15, TAL2, TAOK1, TBCK, TCERG1L, TCF3, TEC,
TEK, TENM1, TET1, TEX14, TFDP1, TFEB, TGFBR2, TGS1, THBS3, TIAM1, TIE1, TLE1, TLR3, TMEM123, TMPO, TNFAIP3, TNFSF11, TNK2, TOP1, TOP2B, TOX, TOX3, TP53BP1, TP63, TPO,
TPR, TRAF6, TRIM33, TRIO, TRPM6, TRPS1, TSC1, TSC2, TSSK1B, TSSK2, TSSK4, TTN, TWF1, TWF2, TYK2, UBE3B, ULK1, UNC13C, USP6, VAV1, VEGFC, VRK3, WNK3, XPA, XPO4,
XPO5, ZAP70, ZBTB16, ZFYVE9, ZMYM2, ZNF217, ZNF384, ZNF521, ZNF608
